# Specific learning disability

Organism: Homo sapiens
Source: Enrichr library DisGeNET
Set type: genes associated with a disease
Resource: https://www.disgenet.org

Genes (102):
- ACTB (actin beta)
- ACTG1 (actin gamma 1)
- ALDH18A1 (aldehyde dehydrogenase 18 family member A1)
- ARVCF (ARVCF delta catenin family member)
- ARX (aristaless related homeobox)
- ATP7A (ATPase copper transporting alpha)
- B3GALNT2 (beta-1,3-N-acetylgalactosaminyltransferase 2)
- B4GAT1 (beta-1,4-glucuronyltransferase 1)
- BBS1 (Bardet-Biedl syndrome 1)
- BBS4 (Bardet-Biedl syndrome 4)
- BLM (BLM RecQ like helicase)
- CKAP2L (cytoskeleton associated protein 2L)
- COL4A1 (collagen type IV alpha 1 chain)
- COMT (catechol-O-methyltransferase)
- COQ2 (coenzyme Q2, polyprenyltransferase)
- CRPPA (CDP-L-ribitol pyrophosphorylase A)
- DAG1 (dystroglycan 1)
- DGCR2 (DiGeorge syndrome critical region gene 2)
- DGCR6 (DiGeorge syndrome critical region gene 6)
- DGCR8 (DGCR8 microprocessor complex subunit)
- DIS3L2 (DIS3 like 3'-5' exoribonuclease 2)
- DMD (dystrophin)
- EHMT1 (euchromatic histone lysine methyltransferase 1)
- ESS2 (ess-2 spliceosome associated protein)
- FKRP (fukutin related protein)
- FKTN (fukutin)
- GNPTAB (N-acetylglucosamine-1-phosphate transferase subunits alpha and beta)
- GP1BB (glycoprotein Ib platelet subunit beta)
- HERC2 (HECT and RLD domain containing E3 ubiquitin protein ligase 2)
- HIRA (histone cell cycle regulator)
- HMGA2 (high mobility group AT-hook 2)
- INPP5K (inositol polyphosphate-5-phosphatase K)
- JAG1 (jagged canonical Notch ligand 1)
- JMJD1C (jumonji domain containing 1C)
- KAT6B (lysine acetyltransferase 6B)
- KIF11 (kinesin family member 11)
- KIFBP (kinesin family binding protein)
- LARGE1 (LARGE xylosyl- and glucuronyltransferase 1)
- LEMD3 (LEM domain containing 3)
- LTBP4 (latent transforming growth factor beta binding protein 4)
- MAGEL2 (MAGE family member L2)
- MAP2K2 (mitogen-activated protein kinase kinase 2)
- MBTPS2 (membrane bound transcription factor peptidase, site 2)
- MKKS (MKKS centrosomal shuttling protein)
- MKRN3 (makorin ring finger protein 3)
- MKRN3-AS1 (MKRN3 antisense RNA 1)
- MYCN (MYCN proto-oncogene, bHLH transcription factor)
- MYO5A (myosin VA)
- NDN (necdin, MAGE family member)
- NF1 (neurofibromin 1)
- NPAP1 (nuclear pore associated protein 1)
- NSD1 (nuclear receptor binding SET domain protein 1)
- PDE4D (phosphodiesterase 4D)
- PIEZO2 (piezo type mechanosensitive ion channel component 2)
- POMGNT1 (protein O-linked mannose N-acetylglucosaminyltransferase 1 (beta 1,2-))
- POMGNT2 (protein O-linked mannose N-acetylglucosaminyltransferase 2 (beta 1,4-))
- POMK (protein O-mannose kinase)
- POMT1 (protein O-mannosyltransferase 1)
- POMT2 (protein O-mannosyltransferase 2)
- PRKAR1A (protein kinase cAMP-dependent type I regulatory subunit alpha)
- PRNP (prion protein (Kanno blood group))
- PTDSS1 (phosphatidylserine synthase 1)
- PTPN11 (protein tyrosine phosphatase non-receptor type 11)
- PWAR1 (Prader Willi/Angelman region RNA 1)
- PWRN1 (Prader-Willi region non-protein coding RNA 1)
- RBMX (RNA binding motif protein X-linked)
- RNU4ATAC (RNA, U4atac small nuclear)
- RPS6KA3 (ribosomal protein S6 kinase A3)
- RREB1 (ras responsive element binding protein 1)
- RXYLT1 (ribitol xylosyltransferase 1)
- SBDS (SBDS ribosome maturation factor)
- SC5D (sterol-C5-desaturase)
- SDCCAG8 (SHH signaling and ciliogenesis regulator SDCCAG8)
- SEC24C (SEC24 homolog C, COPII component)
- SIL1 (SIL1 nucleotide exchange factor)
- SIX6 (SIX homeobox 6)
- SLC25A15 (solute carrier family 25 member 15)
- SMAD4 (SMAD family member 4)
- SMARCA2 (SWI/SNF related BAF chromatin remodeling complex subunit ATPase 2)
- SNHG14 (small nucleolar RNA host gene 14)
- SNORD115-1 (small nucleolar RNA, C/D box 115-1)
- SNORD116-1 (small nucleolar RNA, C/D box 116-1)
- SNRPN (small nuclear ribonucleoprotein polypeptide N)
- SOX2 (SRY-box transcription factor 2)
- SPG11 (SPG11 vesicle trafficking associated, spatacsin)
- SPRED1 (sprouty related EVH1 domain containing 1)
- SYN1 (synapsin I)
- TBX1 (T-box transcription factor 1)
- TCF4 (transcription factor 4)
- TCTN3 (tectonic family member 3)
- TERC (telomerase RNA component)
- TERT (telomerase reverse transcriptase)
- TINF2 (TERF1 interacting nuclear factor 2)
- TSC1 (TSC complex subunit 1)
- TSC2 (TSC complex subunit 2)
- TUBB2B (tubulin beta 2B class IIb)
- TWNK (twinkle mtDNA helicase)
- UBE3B (ubiquitin protein ligase E3B)
- UFD1 (ubiquitin recognition factor in ER associated degradation 1)
- WAS (WASP actin nucleation promoting factor)
- WIPF1 (WAS/WASL interacting protein family member 1)
- YY1AP1 (YY1 associated protein 1)
